Organism: Homo sapiens
Source: Harmonizome dataset GO Molecular Function Annotations 2023
Set type: molecular function
Association: gene-molecular function associations from curated gene annotations
Measurement: association by literature curation

Genes (37):
- ASH1L (ASH1 like histone lysine methyltransferase)
- CARM1 (coactivator associated arginine methyltransferase 1)
- DOT1L (DOT1 like histone lysine methyltransferase)
- EHMT1 (euchromatic histone lysine methyltransferase 1)
- EHMT2 (euchromatic histone lysine methyltransferase 2)
- EZH1 (enhancer of zeste 1 polycomb repressive complex 2 subunit)
- EZH2 (enhancer of zeste 2 polycomb repressive complex 2 subunit)
- JARID2 (jumonji and AT-rich interaction domain containing 2)
- KMT2A (lysine methyltransferase 2A)
- KMT2B (lysine methyltransferase 2B)
- KMT2C (lysine methyltransferase 2C)
- KMT2D (lysine methyltransferase 2D)
- KMT2E (lysine methyltransferase 2E (inactive))
- MECOM (MDS1 and EVI1 complex locus)
- METTL23 (methyltransferase 23, arginine)
- NSD1 (nuclear receptor binding SET domain protein 1)
- NSD2 (nuclear receptor binding SET domain protein 2)
- NSD3 (nuclear receptor binding SET domain protein 3)
- PRDM16 (PR/SET domain 16)
- PRDM7 (PR/SET domain 7)
- PRDM9 (PR/SET domain 9)
- PRMT2 (protein arginine methyltransferase 2)
- PRMT6 (protein arginine methyltransferase 6)
- SETBP1 (SET binding protein 1)
- SETD1A (SET domain containing 1A, histone lysine methyltransferase)
- SETD1B (SET domain containing 1B, histone lysine methyltransferase)
- SETD2 (SET domain containing 2, histone lysine methyltransferase)
- SETD3 (SET domain containing 3, actin N3(tau)-histidine methyltransferase)
- SETD4 (SET domain containing 4)
- SETD5 (SET domain containing 5)
- SETD7 (SET domain containing 7, histone lysine methyltransferase)
- SETDB1 (SET domain bifurcated histone lysine methyltransferase 1)
- SETDB2 (SET domain bifurcated histone lysine methyltransferase 2)
- SETMAR (SET and mariner transposase domain methyltransferase)
- SMYD2 (SET and MYND domain containing 2)
- SUV39H1 (SUV39H1 histone lysine methyltransferase)
- SUV39H2 (SUV39H2 histone lysine methyltransferase)

Set: histone H3 methyltransferase activity
Link: http://amigo.geneontology.org/amigo/term/GO:0140938
